Organism: Homo sapiens
Source: Harmonizome dataset DisGeNET Gene-Phenotype Associations
Set type: phenotype
Association: gene-phenotype associations curated from genetic association studies
Measurement: genetic association by data aggregation from genome-wide association and other genetic association studies

Genes (28):
TINF2, NOP10, SEC23B, DKC1, ACP5, SMARCAL1, AKT1, TERT, EPG5, ZBTB24, KLLN, PIK3CA, PARN, WRAP53, HELLS, PTEN, SDHB, DNMT3B, CTC1, TBCE, AK2, NHP2, SDHC, RTEL1, ATM,
CDCA7, USB1, SDHD

Set: Cellular Immunodeficiency
Link: https://www.disgenet.org/browser/0/1/0/C1855204
